negative regulation of ATP biosynthetic process
Gallus gallus, Gene Ontology annotations

Any process that stops, prevents or reduces the frequency, rate or extent of ATP biosynthetic process.

Identifier: GO:2001170
Synonyms: negative regulation of ATP anabolism; negative regulation of ATP biosynthesis; negative regulation of ATP formation; negative regulation of ATP synthesis
Parent terms: is a negative regulation of purine nucleotide biosynthetic process; is a negative regulation of ATP metabolic process; is a regulation of ATP biosynthetic process
Regulates: negatively regulates ATP biosynthetic process
Aspect: biological process
Evidence codes: IEA electronic annotation

Genes annotated directly (2):
- PARP1 (poly(ADP-ribose) polymerase 1): involved in, IEA
- PID1 (phosphotyrosine interaction domain containing 1): involved in, IEA
